Organism: Caenorhabditis elegans
Source: Alliance of Genome Resources disease annotations
Evidence codes: IEA electronic annotation

Associated genes (1):
- T01G1.4 (Alkyl transferase): implicated via orthology, IEA based on DHDDS (Hsa), Dhdds (Dme), Dhdds (Mmu)

Disease: retinitis pigmentosa 59
A retinitis pigmentosa that has material basis in mutation in the DHDDS gene on chromosome 1p36.11.
Identifier: DOID:0110352
Synonyms: retinitis pigmentosa type 59; RP59
Parent terms: is a autosomal recessive disease; is a retinitis pigmentosa
